Organism: Mus musculus (genes given as human orthologs)
Source: Harmonizome dataset MPO Gene-Phenotype Associations
Set type: phenotype
Association: gene-phenotype associations from phenotyping studies of knockout mice
Measurement: association by various assays depending on phenotype

Genes (326):
ABCA1 ABI1 ADAM17 ADM AGO2 AKT1 ALKBH1 AMOT ARAP3 ARID1A ARNT ASCL2 ATAD3A ATF2 ATP11A ATR AURKB BIRC5 BIRC6 BMP5 BPTF BRAF BRCA1 C3 CALCRL
CAPN2 CBS CCDC160 CCN1 CCNF CDH1 CDH5 CDK7 CDKN1C CDX2 CELF1 CHM CHMP5 CHTOP CHUK CIRSR CITED1 COMMD1 COMT COPS2 CR1L CRB2 CRKL CSF2 CSNK2B
CTBP2 CUL3 CUL4B CUL7 CXADR CXXC1 DAD1 DAP3 DAXX DDX11 DHX9 DLC1 DLGAP5 DLK1 DLL4 DLX3 DNAJB6 DNM1L DNMT3L DPH3 DUSP9 EGFR EGLN1 EHMT2 ELAVL1
ELF5 ELP1 ENPP2 EOMES EPB41L5 EPCAM EPO EPOR ERF ERG ERN1 ERVFRD-1 ESRRB ESX1 ETS2 ETV2 F2R FBN1 FBXL5 FBXO5 FBXW8 FEN1 FGFR2 FGFRL1 FGG
FKBP4 FN1 FOS FOSL1 FOXD3 FOXF1 FRS2 FURIN FZD5 FZR1 G6PD GAB1 GCM1 GHR GJB2 GJB3 GJB5 GJC1 GNPNAT1 GPC3 GRB10 GRB2 GTF2I GTF2IRD1 H19
HAND1 HCST HEMK2 HGF HGS HIRA HMGCL HMX3 HNRNPU HOXA13 HS6ST1 HSD17B2 HSF1 HSP90AB1 HUS1 IFNG IFNGR1 IGF2 IGF2BP1 IGF2R IL10 IL11RA IL15 IL2RG IL5
IPMK ITGA4 ITGAV ITGB1 ITGB3 ITGB7 ITGB8 JUP KAT7 KCNQ1OT1 KDM6A KRT8 LAMA1 LAMA5 LDB1 LEFTY2 LIF LIFR LLGL2 LPAR3 MAP2K1 MAP3K3 MAPK1 MAPK14 MAPK7
MDFI MECOM MECP2 MED1 MED24 MEG3 MEST MET MFN2 MIB1 MLST8 MPI MTOR MYC MYH9 NCKAP1 NCOA1 NCOA6 NF2 NOA1 NODAL NOTCH1 NOTCH2 NPM1 NR6A1
NRK NSDHL NUMB OVOL2 PAK4 PALB2 PARVA PAXIP1 PBRM1 PDGFB PDGFRA PDGFRB PDPK1 PEG10 PGF PGR PHLDA2 PKD1 PKD2 PLAC1 PLK2 PLPP3 PMM2 PNPLA6 POLD1
PON3 POU2F1 PPARD PPARG PPP1R8 PRDM1 PRLR PTEN PTGS2 PTK2 PTP4A2 RAD23B RAF1 RANGAP1 RAPGEF2 RB1 RBPJ RECQL4 RICTOR ROCK2 RPL38 RPS6KA6 RPTOR RSPO3 RTEL1
RTL1 RXRA RYBP SALL4 SAV1 SDC4 SENP1 SENP2 SERPINC1 SETD2 SLC20A1 SLC34A2 SLC8A1 SMAD1 SMAD2 SMAD4 SMAD5 SMCHD1 SNX13 SOCS3 SOX2 SP3 SPINT1 SRC SS18
SSB SSR3 STK11 SUCLA2 TAF10 TAL1 TBP TBX4 TBXT TEAD4 TENM4 TERF1 TFAP2C TFDP1 TFEB TGFB1 TGFBR1 TGIF1 THBD TLE3 TLN1 TMED2 TPT1 TRIP12 TRRAP
TSIX TTPA TXN TXNRD1 TYROBP UBE2L3 UBP1 UBR4 UBR5 USP9X UTF1 VCAM1 VEGFA VHL VPS26A VPS53 WASF2 WDR83 WNK1 WNT2 WNT6 WNT7B XIST ZFAT ZFP36L1
ZPR1

Set: abnormal placenta morphology
any structural anomaly of the organ of metabolic interchange between fetus and mother, which is partly of embryonic origin and partly of maternal origin (Mammalian Phenotype Ontology, MP_0001711)
Link: http://www.informatics.jax.org/searches/Phat.cgi?id=MP:0001711
